tendon (part 2 of 2)
Sus scrofa, TISSUES (Jensen lab), experiments channel; confidence from 1 to 5

A tough cord or band of dense white fibrous connective tissue that unites a muscle with some other part (as a bone) and transmits the force which the muscle exerts.

Identifier: BTO:0001356
Parent terms: is a connective tissue; part of vertebrate muscular system
Aspect: BrendaTissueOBO

Genes annotated directly: confidence 1, Array, continued:
BTBD7 ANO10 PDLIM5 SLC25A4 EBF2 ARFGEF1 HDGFL3 ssc-miR-455-3p RAMP2 INTS6L PLPP5 AAK1 CD68 RNF181 PFAS WASHC4 SCART1 FAM149A TPM1 DNAJC10 FBXL5 DTX3 MECOM ADD1 TP53INP2
POGK ABCG2A ANPEP NCEH1 ACTA1 CCDC127 SNU13 PTPN11 RET MED23 CADM2 LDLRAP1 RXRB SUPT20H EIF2B1 NAA35 FOXO4 P3H4 SLC2A10 KCTD5 FXYD6 CLIP2 NOM1 THOC1 EI24
ENTPD7 TMEM41B RPL32 FIBIN FYTTD1 ANXA8 NAA10 OSR1 LOC102159861 CD63 F1RIK6_PIG CNIH4 GAS2L3 PDPK1 PDIK1L UBE2QL1 EMC2 BCL9L ITGB1BP1 HSPD1 IPO5 SFXN3 DOK5 SLC6A17 SNX18
OTUD4 KIAA2013 SPPL3 OGT ACVR1 TMED3 PRPF40A TAF1 DLG2 NNT RAC2 CLPB HMGB1 LHFPL4 RAE1 TRAF1 WDR13 CAND1 NUDT7 MBD5 BSDC1 DDX28 SLC8B1 CD84 RIMS1
MTMR3 ARMCX2 AGO1 PAX1 KAT14 FMR1 ARFGEF3 MBOAT2 LOC110259162 FHIP1B UNC45B STAT1 SLC41A1 MMS19 GRSF1 NMT1 NIBAN2 LPGAT1 DGKD IVD SRP9 EHD4 KIT SLC35B3 PTPN1
TMEM214 DCTPP1 LXN RAP1GAP2 MRPL18 LOC100738412 TANC2 PIAS3 DNAJB9 LOC100515784 EHD1 EXOC5 ARF3 CLIP1 KAT6A LOC100157018 SOD3 VBP1 ZZEF1 GPANK1 VPS37A MIR338 HAS2 OSTC CD276
NT5DC1 RFC3 SRPRB MRPL52 DGKA I3L7K4_PIG NPL UBTD2 ANKFY1 EXOC7 GLCCI1 ZFYVE21 ABR CSNK2A2 STK38 KLHL42 LSM6 FBXO30 SLC38A2 RBM22 MIR182 ORMDL3 TERF2 GRIA4 BTBD3
ADPRS XPO6 SSR4 LOC100152712 MAZ LOC102167001 HIRA CACNG4 UGCG BAG5 COMT RCC2 UBFD1 HEBP2 RGL1 CPED1 GOLGA3 VCAM1 RAB18 HEXA SLC38A4 LOC100737265 MAN1A1 RICTOR USP25
CCT3 MRPL48 LOC100153240 SLC35A2 DSE MEGF6 NFXL1 USP15 RERE ORAI3 SETD5 ACOT9 ROMO1 ERI3 IL4R HMGXB4 CCDC88C SCD DELE1 CD34 CD2AP RPL3 POC1B MANF NBL1
CITED2 CRYZL1 CITED1 SFXN5 PANK4 NFYC MANBAL RILPL1 LOC100157955 RUNX1 WASF2 APOE TMTC1 KAT6B LOC102166678 FCGR2B TP53BP2 PDE6D PDIA4 UVRAG PSMB7 CERS5 ZNF618 TMEM175 ZBTB43
PAN3 LRIG2 DNAJB2 IAH1 KIAA1671 DDAH1 PEAK1 CDK6 HPSE TUBG2 SDE2 TULP4 CFAP97 SPRYD7 ANTKMT ZBTB44 CLEC16A TSPYL1 A0A5G2QDW9_PIG PPHLN1 GYPC PPP2R1B AUP1 RIC3 EXOSC9
VPS28 FKBP7 SMARCA1 UBQLN4 PRELID3B GYS1 ALOX5AP PRR13 PSAT1 TCN2 MNAT1 ABCE1 PPA1 CD302 GPM6B P2RY12 COQ4 RTF1 ATP13A3 KBTBD7 USO1 MIER3 TKT DENND4C PPIL4
TADA3 JMJD8 TMEM268 ASCC1 USP40 KLF6 RIPK2 KCMF1 WWOX SH3RF1 C2 PEA15 CAMSAP2 ANKRD40 SHISA2 CLDN17 TERF2IP TRIM8 PLTP MAP2 LRRC8A PCBP4 ELP3 DERL3 PTDSS1
ZKSCAN8 ABCC1 UCHL5 CHD8 HEATR5B CEP95 MEGF9 RPLP1 PGRMC1 BAZ2A C12orf4 WDR47 ARID1A MED6 GALK2 STX7 MAPKAPK5 CNOT4 ARHGEF25 DST ZNF106 TNPO1 TMED8 MFSD11 MAPKAPK2
MORN4 ACSL4 KIAA2012 POLR2B WWTR1 NLGN1 MMP7 AKAP9 EFS KDM5C DCHS1 ERO1A SYT11 PEDS1 KCTD20 CAMTA2 ZFAND3 IL17F LOC100154979 SLC25A17 ATP6V0D1 EFCAB14 TTC31 DCP1A ZMIZ2
PAXBP1 PI4KB CDK14 TAF5L PTPN3 TRMT13 KLF4 EBAG9 PSMD3 DXO CREB1 A0A5G2QED1_PIG LAPTM4B GSTA4 TAF4 LOC100513517 VPS35 SENP5 TARBP1 ARF6 PARP2 PPCS DRAXIN WBP1 MIR383
SERTAD3 CNTN4 GART TXNDC11 ATP8B2 CHUK TRDN TASOR ASXL2 PLEKHA5 SORBS3 OSMR FRAS1 NEK9 TATDN2 COL22A1 ENO1 TTLL5 CD99L2 SRF CNOT9 EFR3A AEBP2 LOC100153366 SMIM11
TMEM259 ZNF329 LOC100736710 SLC6A4 RPE CYTH1 EMC1 CD86 GLIS3 ZRANB1 SIGIRR GPR137B GARRE1 EPB41L3 TRAK2 TM9SF2 ACTR3 XPNPEP3 LOC100524855 SYNGR1 KCNMB1 ADAMTS12 ATL2 BCL2L1 APOD
TRPS1 IRAK1 GIT2 MIEF1 GRK5 GID8 ADCY6 ANO6 AZIN2 MRPS26 MYD88 GNG2 PIAS1 SLC25A43 TOMM7 PGAM2 STK17B ERP29 ACTN1 PPFIBP1 PYURF ADGRL3 SKIC8 COQ9 LUC7L3
ANGEL1 CAPZA2 RAB34 NCOA3 ENTREP3 ACLY UBD CD2 NHS BRD10 SEPTIN11 SLC19A2 FH STK3 ASPNAT PER1 SLC30A4 ZFAND2B TRIM33 FOXP2 F11R ARHGAP6 WBP11 ASNSD1 EIF4A3
DNM3 FNDC4 ENSA LOXL4 MAP1LC3B DEDD METAP2 MMUT LOC100153340 PAK1 SMTN DYNLL2 BECN1 ARSL ARAF TOR1AIP1 TYSND1 PDE7B FMO1 ADGRG6 FAP TRUB1 LOC100736566 PPIL2 TTC39A
TMEM63B TMX1 SP1 FXYD7 CLMP HSPA13 VASH1 LATS1 SVEP1 PHF11 MYOC RFX7 TMEM278 CETN2 ATRNL1 CHPT1 CCDC6 ORC4 ADH5 H2AC20 XPO1 AP2M1 ACER3 DCUN1D5 PCSK6
DCTN2 SLC25A3 STARD3 HVCN1 WDR82 ETS2 VAX1 ARHGAP35 KDM1A CRADD SERBP1 EPS8 LRRC47 WDTC1 TARDBP PARP16 ssc-miR-30a-5p BACH1 HS1BP3 ACAN SLC60A1 SLC39A14 ING4 MOSPD1 TMBIM4
PLEKHA1 NHEJ1 FAM120A IDH3A PAQR6 GORASP1 UFC1 ARL6IP1 YWHAG PMEPA1 HAPLN3 SIAE PREX2 DDX3X SYNPO2L GPAA1 U2SURP ssc-miR-365-3p MINK1 EMILIN3 RALY GULP1 HNRNPD ZCCHC14 ASPH
CPLANE1 ZNF703 PLEKHA6 CTSC NHLRC2 DIPK1A MTFR1L MFNG STAG2 SUCLG2 HERC2 MCRS1 DIABLO FAM81A NRSN2 ATN1 WNK1 CKM KLHL29 PLEKHM1 AFG2A USF3 CRAMP1 DACT2 MIA3
AP2A1 CCDC71L NRM LOC100157508 SLC25A35 DTWD1 GALNT5 ACOX1 TMEM106B SMC6 WDR26 A0A287BDP1_PIG HDAC6 CAB39 ANAPC13 IDH3B HIVEP1 TNPO3 SMARCAD1 SNTB2 BMS1 A0A287AX26_PIG CPEB3 CP ZFPM2
CDC25B TXN ROCK2 MIR342 STXBP5 LOC110260678 CPSF6 INPPL1 ENHO BRCA1 MRC1 PELI2 ANAPC16 COL18A1 MPDZ MIR484 OSTM1 MYO9A KCNJ2 MED12L P3H1 CCT8 ASIC1 STXBP1 OLFML2B
CADM1 CMIP CAMK1D NHSL1 MFSD6 MSL2 ERAL1 PHF2 ABCB7 PHETA1 PPWD1 LONRF3 CCRL2 GUCY1A1 CACNA2D1 APPBP2 PRPF3 LUC7L CIZ1 NFKBIL1 SERTAD2 A0A5G2QG23_PIG F1S0K0_PIG SMC3 MDC1
ASPDH MTHFR ROCK1 RNF38 DNAJC8 LAS1L ISLR C6orf89 FGF23 UBTF LRRK1 CYP2D6 HADH SCML2 COQ2 BIN1 VPS13B PCYT1A KDELR1 RYBP GPR173 ARHGAP21 PXDN APMAP VSTM4
HS6ST1 HIBADH DPP6 UBXN2B SLA-11 GDF10 PSMD1 MAN2A2 AOPEP RUNX1T1 NUP155 IGF1R AP1B1 OSCAR ROBO1 TBC1D13 WWP2 LRRC41 DTNA ARHGEF3 DCAF8 PLPBP GALR3 GIT1 ALDH3A2
PRNP SKA2 STAM STXBP3 POT1 CNNM2 AVEN SCN8A NDUFA3 MCM3AP P4HA2 TAL1 TSKU CMBL KIF7 RNF26 C2CD5 APEX1 SYT9 FCER1G PTPRG TTC14 RAB11FIP5 PTGER3 NME6
OSBPL10 ATP5MF SNX30 ANKRD10 CEBPZ CDKN2C UBXN7 EFNA1 PITPNA PSMB1 ROR1 LMF2 NOL11 ORMDL1 DLC1 MCUR1 JAM2 OXA1L CDK12 SRSF7 NPEPL1 CA11 COPS4 STRN TPI1
A0A287B5Q2_PIG NDFIP2 ABRAXAS2 CLOCK RABEP1 LOC100513346 SLC29A3 DENND6A LARP4B ZNF318 PDHA1 LIMS1 PDE4B CEP164 CD83 SRSF9 MIR935 IVL HES7 SEC24C TSPAN11 PKD1 SLC16A1 ST8SIA1 CAP1
NR2F2 ZDHHC17 MIR326 CAPN6 COL8A2 MPPE1 DENND1A AP4E1 MTCP1 SNRK SH3BP2 MARCHF6 ssc-miR-199b-5p ZDHHC20 RTL1 METTL16 MYO5A EPDR1 PLPP4 ISG15 LTN1 TSEN15 CYP2A19 MBTPS2 CCDC90B
ITGB2 GAA ATG13 CCNT1 TSC2 COL8A1 KCTD9 SPHK1 ATP1A4 DYNC2H1 CDCA7L PKP4 CARM1 FJX1 CLCF1 ABHD14A DCAKD RNF2 F1S7L1_PIG MFGE8 SNRNP40 GXYLT2 CYB5B ATP6AP2 MNDA
COX7C POGLUT3 SAMD8 MAP4K3 SYTL2 SERTAD4 DOC2A SLC38A6 UFD1 CHMP2B BBX GBF1 GPX8 FBXO33 ABL1 PRKD1 EPC1 MIR105-1 CREM EEF1D AMFR TLE4 ENOPH1 SPCS2 PGS1
RGS6 UBE2N LZTFL1 SSH1 CRHR1 NLRC5 TM4SF1 POLR3D ARHGAP32 ZHX1 CASP3 CWF19L1 LMO4-2 PPP1R15B ST7 PTPRK SPAST KIF1C CREBBP ZC3H15 PIK3AP1 C16orf58 SLC7A8 PHRF1 UQCC2
ATP2A3 DNAJB12 THOC2 FAM8A1 FZD5 PMP2 EXOC6B DLAT ZNF507 OAS1 PIP5KL1 GNAZ FBXO8 MCMBP GLO1 PPP1R9A ETS1 CARD10 BTBD9 MMS22L RBSN FAM135A INHA TRIM27 SLC30A7
NARS1 COG6 PHLDA1 ZMYND8 RCOR3 SCARA3 GPBP1L1 KDM4C STAT5A UBL5 LOC110255360 ACIN1 GAS7 ZXDC FSCN1 SGSH NAGA ABHD2 PRRT3 GOLM2 TRIM44 SFRP1 PPIL3 MYEF2 PARN
LOC100515643 ENTPD1 MYBL2 ST13 A0A5G2R0J5_PIG SMARCC1 TDG ZNF518B MARK4 ANKRD34C XPO5 GAS6 ZKSCAN1 LOC100624329 TUBB4A AIF1 PCED1A ACBD3 BBC3 BCAT2 SUCO DENND1B RPL39 ACO1 PDCL3
ITGB1 GHITM RARG GLS MPDU1 FBH1 SALL2 TRMT2A OLFML2A TMEM203 SETX DYNLT1 UTS2 CCDC50 BANK1 RHOA ZMAT2 LSG1 TTC3 STK26 SVIL AUH OXSR1 NONO TENM3
HNRNPC EPB41L4B RETREG2 ATP1B3 CNTN3 EMSY MICAL3 SLC30A5 GOLGA4 CPEB4 SLC35A5 C1orf74 SARS1 PYGO1 UQCRC1 DOK1 TCEANC ZBTB41 DNAJA2 SMARCAL1 RBM8A PRUNE2 IL17RD SBDS COPS3
ALG8 SLC8A1 ATP6V1A TOP2A ANKRD46 CCDC71 POLR2A A0A286ZS34_PIG HCFC2 KLHDC10 FAM53B PRPS1 CDC27 CNTFR PWWP3B TRMT10A QRICH1 SSPN SESTD1 ZCCHC17 SHC1 ZSWIM6 ATG2B SNAP91 TUB
CARMIL1 ATP8A1 USP8 PRIMA1 PRMT5 DIMT1 FAM76A ALG13 CPD SMPD4 ZNF445 KLF5 PLCD1 CEBPD LOC100525350 GOLT1B KCNK1 MRRF SRP72 IPO9 SNX5 SARM1 TM4SF20 RAB35 M6PR
A0A5G2QK97_PIG MTERF3 NCOA4 COX7A2L LOC102161654 VDAC2 HMOX1 ALG6 LOC100521140 GOLGA7 PPP4R3A FBRSL1 ANAPC2 LIMK1 MTMR9 CACNA1G PCGF2 UBP1 CHPF BACE1 CAVIN2 MIR370 SGCD HLCS RPL21
EGLN1 TMC7 LOC100521688 DUSP12 KDM6A ARPC4 DOCK1 NOL4L CACHD1 PDIA6 LRRC40 MCOLN2 CALCOCO2 ANXA4 GNB5 CRBN RGMA RADIL LRRC45 PUF60 RUBCN ULK1 HEXD TUSC1 LOC100736743
ALKBH5 KRAS SCUBE2 CLIP3 COX5B ELOB LPIN3 MCU GTF2I IKZF3 BASP1 TAOK3 HNRNPAB SNRPD2 MAMLD1 TRARG1 ZMYM5 GAP43 F1RXG7_PIG PITPNM2 TAF9B CHORDC1 SPTAN1 ZC3H14 IFT172
ARSA GABRE ENTREP1 WDR55 SPECC1L SCPEP1 ANAPC15 PGM2L1 LOC102158693 ITPR2 PDGFC DHX16 ACSL3 TPRA1 MPPED2 DIPK1B FCHO2 ARMH3 PSMF1 NOVA2 COL15A1 CDC7 DENR JADE2 UAP1
SMARCC2 GADD45G SRSF5 TNIP1 JTB AKT1S1 MGLL ASNS NME1 DESI2 MRPS22 POM121C ZNF281 KLF7 SPRED3 RTN4RL1 PLCL1 SUPT3H UBA5 FBXL4 RWDD2A ATF7 UBXN4 CDC5L KANSL1
MAVS F1RNZ2_PIG ATG5 CD44 TG PSMB3 POMT1 AGAP1 LRRC32 TMEM120B KLHL28 LRRC58 RPL7 ADAMTS20 COQ6 ITGB3 RND3 RARS2 PSME4 CYTH2 NDUFS4 ACKR2 CNOT1 OXCT1 SMAD9
RNF146 TRAK1 P3H2 AMOT TLR5 NUDT21 CSGALNACT2 LOC100620277 LACC1 VKORC1L1 MIR130B SERINC1 PDP1 ACY1 PNOC BRK1 NRK CCDC97 TAB3 MIR195 ARL2 SGCA TNKS2 RAB13 A0A287BDN8_PIG
CDK5RAP2 MARCHF5 SNX13 TMED4 LOC100512195 CCT4 GALNT2 GFAP SDF4 C2CD2 TMEM37 GTF2E2 WDR86 RAI14 LOC102164547 DLL1 STOM LOC102165849 ALS2 AMOTL2 ARMC1 DDX50 PRKCA EXOSC6 BNIP1
RNF41 ITGA10 SLC7A10 CSDC2 FITM2 ACSS3 LOC100156766 GORAB PRCP SMAP1 RHOH GAS2 NDFIP1 MXD1 MIR505 ZNF664 LOC100515837 FOXP4 TMEM165 ZBTB39 GPR180 CSF1 ACADVL VHL RER1
SNX3 MIEN1 WIPF2 LOC100522225 SEC61A1 MN1 SLIRP ADAMTS9 SPATS2 SYT12 SRSF2 METTL25 ARHGEF40 BAG2 TXN2 PRCC NUBP1 DENND10 GAB2 SEMA6D PCCB ZBTB11 CPE RNF11 PPM1F
PPP1R12C HOPX ALCAM ENAH RNF149 WDR7 DICER1 SF3A3 DPYD MRTFA GPHN ARHGAP31 PLXNC1 UBASH3B PDCD1LG2 INTS9 NKD1 H2AW PSMA4 GATAD2B YBX1 ZFC3H1 RC3H2 ADAMTS10 CPNE1
ACACA NBR1 TRIM9 SUFU RUNX3 PTBP3 SLC25A36 AP2B1 CCDC39 AP1G1 EEF2 LCLAT1 CNDP2 POU6F1 IL13RA1 UHMK1 LOC100524144 CNTLN REXO5 SLC18A2 GGTA1 ADCY2 PCSK5 ZEB1 RORB
FBLN5 LGALS1 AKIRIN1 PAFAH1B1 KCNK4 PKIA SPAG9 TSC1 MCCC2 PSMD10 RETREG3 GNB2 B3GALNT2 LOC100522887 CAV2 COPS8 HNRNPDL YIPF1 NCKAP1 PDPN CNIH1 SMAD2 MMP14 AHI1 HTRA3
BMP1 EMC4 RPP38 MDN1 NOP53 LOC100156119 RCAN1 MTDH INVS GHSR RAB3GAP2 DTD1 BMP4 CCL21 CCDC88A GPR108 PRSS23 B4GALNT1 TTC23 ZNF362 GPC3 TRADD ARHGAP42 AGFG1 PLPP2
PSME3 LYZL6 SENP3 SLC25A38 RAB3GAP1 LZTS2 PABPC4 PES1 OLFM1 NCBP3 ASB6 SLC12A6 CPT1B ITGA3 TSLIG3A DCTN1 LOC396787 SLA-DQB1 GMFB CTDSP2 PHTF2 FBXO28 FKBP5 ARL15 TOP2B
SNX19 PROCR HM13 PPP1R3C REPS1 DHRS3 ATRAID FAM168A WAPL NAV3 RELT PCNA DUSP18 NEK4 PTPRD TLE2 VEGFA PI4K2A YAP1 ATRX ECHDC1 LYST NCAPG2 RIMBP2 C1QC
ZNF70 MSMO1 MCM8 COPG2 NEDD4L LRR1 ARPC5L COG5 ARHGAP12 PABPN1L NME4 HLF MAP3K3 CAPN15 LOC110257159 SLMAP SPRED2 RAB1A CACUL1 PCSK7 GATA3 RETSAT SRP68 MAN1C1 TMEM131L
SLC9A1 ZYG11B HDAC1 EPB41 SEPTIN5 ABI2 KANK1 FAM204A RGL2 NR2C2 CALCOCO1 TMEM43 LRRC27 TTC28 GOLM1 IMPDH1 LIFR TOP1 C16orf72 PCDH17 TCP1 ARMC9 PPARGC1A RSRC2 MTMR2
CWC25 BSCL2 LOC100152475 SUPT5H RHBDF1 PRRT1 MPP7 POFUT2 MIR874 TTBK1 DCTN5 VIRMA TINF2 VAMP3 RAB27B SCYL2 SUPV3L1 UNC5B ODR4 SSR1 STX17 PSKH1 GALNT16 MCL1 DENND4A
LSAMP OGFOD1 PRORP IGFBP2 THOC6 STAU1 CPLX1 SCLY MVP PCYOX1 GK5 NAPA KCNIP2 ASH2L EPHA7 TM2D3 ZNF800 MXI1 PPARG MLXIP SERINC3 UGDH AHR PIGA ZNRF3
TAGLN2 CLEC11A GRK3 NRBF2 ZYX NUP85 GTF3C5 HIC2 SOCS3 ELMO2 CYSRT1 ZDHHC9 CCN4 RANBP9 YPEL1 NAAA HERC4 NEDD9 RBM4B GPBP1 ATP6V0A2 MED12 CYP2B6B SCFD2 CFAP58
ADCYAP1R1 SIDT2 RAD21 LOC100515348 GUCA2B CCNB1 TARBP2 KLF8 LAMA2-2 BCLAF3 MRAS TPM2 SETD2 H2AC21 ITGA1 PDK3 ALOX5 ALDH9A1 SEPTIN2 FBXO11 LOC100154042 SECISBP2L PHF19 INTS3 IGFBP6
LIMD1 KDM2A PIP4P2 SIPA1L1 ZNF280C TBXAS1 MBD2 EYA3 FAXC TPD52 WFDC2 C14H12orf43 HSPA14 ZNF609 RBL2 SDC1 NFYB EPC2 EPB41L1 SEC14L1 SOCS4 CENPI PRRG1 RAB6A LDLRAD3
FABP5 MAGI3 DGKH NAB2 HELZ AGMO SLC10A3 CD59 MLLT10 MIB2 MED28 TMEM144 SELENON KLF9 IFNA1 NCOA2 CCDC149 VAMP4 NSDHL MIR181A-1 TNPO2 AMPH BROX LOC110258323 DOCK9
SNX29 DNM1 EHMT2 UXS1 TMEFF2 SLC9A6 IPO13 CALHM2 RBBP5 BOD1L1 RELN AKAP7 PLEKHH2 NOL12 RAB23 LOC100152873 RHOB ATXN1L MECP2 BTG3 MKNK1 DDX1 UBE3B CDYL DNAJC13
BLNK PSMC5 VPS4A PTPN21 MESP2 LSM1 LOC100156664 CUL7 PRKAG1 RCSD1 RAB14 RBMS2 HIVEP2 ASAP1 ADAMTSL1 SLC41A2 HMG20A FAF1 FRMD4A CHCHD3 ARPC1A STAB1 REXO2 STT3B EFTUD2
TTC7B CAPG BRD4 MAPK6 PMM1 IL11RA MAP3K12 SLA2 TWF2 FNBP1L PIGT SRSF1 DBP LAMTOR1 IREB2 NNAT CRABP2 MSX1 MED9 C1orf198 SESN1 GLI2 KLHL5 BCL2L11 TRIM47
BTG1 PEX19 CUL3 CHST3 CRAT DOP1A C1GALT1 LHB-2 ELF4 ATF2 UBE4B SHISA9 FIP1L1 ZNF423 CDKN2A PUS10 SLC25A24 PLEKHG2 INF2 RASSF2 SACM1L CUEDC1 VAPA VPS13D PTN
VPS54 COX7A1 SYPL1 TTLL12 SCML1 DHDDS LDB2 STIM1 CARF CTSO MYCBP2 ATP5PO SH3BGRL DROSHA ssc-miR-1249 CHIC2 SLC2A8 NFX1 EMCN UBA6 CLCN5 FHL3 DNAJC14 IDH3G ARHGEF2
TNS1 NANOS1 MAPKAPK3 BOD1 ERGIC1 PBX1 BOC PFKL SMO LIN7C RNF217 MYH7 PDXK ZNF18 FBXL19 APH1A CDK5RAP3 SLC35G1 MAN1A2 RB1 TMTC2 DAAM1 CDKN1B TOX4 VAC14
PITRM1 SLC4A3 NKAPD1 CCNG1 INTS6 NES GNAI3 GUSB SNX33 SLC37A4 JAG1 ZNF511 KIF13B SMAP2 DUSP11 PTPRB SMU1 TMX4 RHOU RAB11A USP32 SQLE LOC110258642 NT5C2 TSC22D2
RABAC1 ZNF292 HSPA12A SPI1 MSRB3 SNX1 SIX1 SSB VMA21 DENND5A ARID5B CYTH4 SLC49A4 GSG1L RSPO2 VPS41 TADA2A RABIF IL17D FMNL2 GRIN2C LPP RBM26 ETFA NOL3
RPS18 MYSM1 PARP4 MIR210 MROH1 CAPZA1 PUM3 NCAM1 ACSL1 MIR320 ADGRF5 LYVE1 CD58 SLC35B1 SNRNP200 SIM1 EMC10 MOSPD2 PCDH19 GAK LOC102162486 CENATAC ZNF436 NBEAL1 TMEM154
RRAS ZNF398 WDR59 EDEM3 ATP5F1E DESI1 SLC38A5 CHST15 VSIR LOC100624152 SLC33A2 BAZ1A NSF DPY30 ANXA7 KLHL22 EIF3A SLC38A9 CACNG8 TMEM254 RBCK1 MED1 AHNAK2 ITGA5 PDE3A
PTPN12 SGCE LRP10 NGEF SMIM15 RBFOX2 NPR2 KLF3 SLC30A6 SLC4A4 STRN4 EEFSEC NAA50 PSEN1 MSL3 ATP2B4 TTLL10 MDM2 TIMCC BTBD1 MFAP2 HIF1AN UFSP2 FGFR1 IFT46
LOC100153719 ZNF148 ZNF565 DNMBP LOC100620521 GALNT1 PCF11 CREB3 LOC110259080 BCAS3 IRF1 SUPT7L YPEL5 ADGRL1 TRMT6 FGD4 HACE1 SLC25A37 PA2G4 ISG12(A) F1SDC8_PIG PREX1 RANGAP1 RTCB POFUT4
PSMD12 NT5DC2 SOX17 SF3A1 LRPPRC CA5B TLR2 CARNMT1 CD209 A0A5G2R6Z1_PIG DDR1 GSPT1 CDH11 LOC100524508 DNAJC1 IFNGR1 ssc-miR-296-5p AKAP11 FBXW5 LRCH4 FZD10 OFD1 IRAK4 NREP MTMR7
FGD1 GSTZ1 IPO11 CTRC TRIM39 SEMA3A ACAA2 IRF3 ATP10D PHACTR3 PJA2 TEK MRPL14 PIP4K2A DDX18 SCAF4 LOC100524431 NCL KPNA3 FKBP14 TSPYL2 PPM1A NASP CSTF3 RANBP10
PUM1 PCNX1 CZIB CDAN1 POLDIP3 ATP6V1B2 ITPA SNW1 PCM1 INPP4A UBE2K CNRIP1 TRDMT1 TMEM127 FUS IRAK3 KIF21A MIR133B TLR4 ERC1 SSH3 XBP1 HDAC7 NUMA1 POLR3K
RAN RUFY2 ST7L MTO1 GRB2 CORO1C LEMD3 NAA60 CAP2 RHOQ CPEB2 UBE2Q1 POPDC3 SPOCK3 AGPAT4 SLC2A12 NFATC2 SPG11 CTTNBP2NL E2F4 COG1 CLIC4 I3LAX9_PIG HPSE2 CDK7
MYH1 OIT3 EIF3I PAPSS2 CLEC3B WAC SLC2A4 SRCAP GNPTAB SLC25A5 LOC100154757 NCBP1 HSD17B4 XIRP2 LIG3 SPTLC2 TAX1BP1 MTHFSD HS2ST1 ZNF385D COX5A FZD7 RBL1 PLOD2 MIF
CHD4 CAMK2D UBR1 SRSF4 RAB2A KCNN3 AGPS SYNPO2 CREB3L2 OSTF1 HEBP1 ACP1 NTN1 SMNDC1 EML4 RHOBTB1 ADGRL4 LOC100154323 KCTD10 XKR6 PALM2AKAP2 VEZT RNGTT THSD7A ATP2B1
I3LLG5_PIG DOCK8 IVNS1ABP ARHGAP29 FUT8 PPP2CB PLCD3 KDR MIR212 RRAGC FHIP2B PFN1 INTS12 ACTR10 WSB2 MSANTD2 EPAS1 KAT7 SPOPL FXYD5 GRM7 C8orf82 EHHADH KPNB1 SPG7
CDK18 C8orf37 RFX3 HCCS PEBP1 LAMTOR4 BUB3 MTHFD2L BCL9 NUCB1 XPNPEP1 H2AZ1 UGGT1 PANK3 SLC41A3 HECTD1 ADGRD1 CRKL GUCY1B1 FAT3 MRPL47 FGL2 ZNF24 CERS2 AIFM2
CCHCR1 ARFGEF2 MEST CMKLR1 ADAMTS13 AP3S2 CDC73 ANKRD16 ZMIZ1 RALA TMEM260 SH3D19 HSD17B12 EZR ACTR8 CLPTM1 LANCL2 MEDAG UBE2H APAF1 LRRC20 MINPP1 GGA1 ARRB1 FLNB
RIC1 LRIG1 ZBTB38 PECAM1 ITIH5 PACSIN2 CCL5 ARMCX3 CORO6 CEP85L ZC3HAV1 PDSS2 CNOT2 RPL13A SAMD4B SLC25A44 KCTD2 SNX17 MARCKS POLH CCL24 FRMD4B INPP5J SLC9A8 CHMP3
EGFL8 TBC1D8B LOC100521562 OLFML3 FAM13C DEF8 CIDEC P3H3 DYRK1B RPS7 RPAP2 STEAP1 PLEKHF1 DCUN1D3 EIF4A2 HNF4A GLIS2 GPR107 RNFT2 C5orf24 AOC1 HEXIM1 ARHGEF6 TP23 PHLPP1
AKT3 FYRD1 TWF1 MGRN1 TMEM135 BBLN AFTPH MPLKIP SEC61B SERPINE2 PEMT CABIN1 ZGPAT WDFY3 TMEM255A TEP1 PARL XYLT1 CNTF AIG1 F8 MTARC2 TESK1 NECTIN3 LOC110255204
SORBS2 WHR1 ATE1 LOC100127131 ASB7 CLDN5 CHAD MYLK C18orf25 FOXQ1 TRA2B TAF15 PSMD7 F1RXJ8_PIG SF3B4 CD4 LTA MBD6 MBNL3 DHX37 MKKS ATG7 ZMYM2 FOXJ3 QDPR
CEP85 RECQL5 DPT SNRPA SIN3A TMEM191C MSH5 USP2 PRKG1 NPRL3 FLT1 LMO3 NAALADL2 BABAM1 HR USP19 REST NRF1 STK35 SEPTIN7 WBP1L RAB31 CBR4 AURKB SUSD4
SLC19A1 SLC25A1 NCS1 SH3KBP1 CDK10 SLC30A1 K7GNK3_PIG N4BP2 AMZ2 MAPRE1 ANKRD12 ANGPTL5 RTN4R TRAPPC4 TXNDC15 EIF4EBP1 CSTF1 ELOA STOX2 SLC5A2 FDFT1 GALM F10 SENP1 PDE5A
CCNL2 LOC100155572 ATP23 TRANK1 SEC61A2 CUEDC2 CWF19L2 TMEM63A RIN3 NEMF AKTIP SS18 SLC9A9 MBIP PPFIBP2 PPP6C TMEM231 AP5S1 RNF144B CD3G STARD13 CXCL10 ALDH6A1 STAM2 EEF1AKMT3
OPTN KDM5B NCK1 CHCHD2 CDC26 USPL1 DCAF1 SZT2 FICD PLAT CPSF3 CHSY1 CALCRL RBM5 ATP9A MSI2 ITSN2 BRD7 LRBA INSIG1 ESYT1 TBC1D22A LUZP1 PDAP1 MYO10
EHBP1 GFUS RNF170 TMEM209 XPC CILP TRIAP1 CEP295 PAFAH1B2 TM4SF18 DEPDC5 KDM4A TM2D2 CD1D NPR1 PLCB1 N4BP1 PLEC IL17B HGSNAT ELF2 MIR224 TRPM7 ENTPD4 ZNF207
PARP14 CDS2 TSN PARP1 TNFSF12 NR1H2 DENND2D CCL19 IDE SRGAP2 RBM6 FLRT2 IARS1 LOC100512210 TPP2 ANAPC1 ABCC10 DHX35 ARG2 SAP30L SMARCD1 PCDH15 WNT10B PALS2 IFIT5
SNAI2 ATP1B1 FGR LOC110258620 VPS72 BAZ1B LOC100513868 KIAA1549 CLTC COPB2 FNBP1 RTL6 FKBP15 TOR3A ADRA2A NCOR2 R3HDM1 ZNF862 GNPTG CCDC43 RPL24 PIP4K2B PARK7 TMUB1 CD79A
TOM1L1 TMEM39A F1S4M2_PIG AGL TRIM23 FOXN2 SQOR NUDT4 AGPAT3 ALPK1 BCOR GPC1 SERPINE1 NFASC ZSCAN29 IBTK MANEA TXNRD1 MRPS10 CNPPD1 LOC100152536 NPW KIF1B NOTCH4 DNTTIP2
SLC25A29 UQCR10 DYRK2 HHAT NEK7 LAMA4 ALG3 CDH18 ATP5PB GTF2IRD1 SEM1 MERTK CTNS PEX5 UMPS NAGK HERC1 SHOC2 MTHFD2 LGALS3 SC5D ECPAS HDGF PFKP MID2
RC3H1 RLIM CDK20 CIC MIR1224 EDNRB ANKRD13C GPX4 PKN2 KCNK12 MEA1 USP3 SPCS3 DDHD2 DSPP PIGU CRTC3 MITF KIF2A OXR1 NDRG1 PUM2 MTR SRM PRP4K
LTA4H ITGAV BAIAP2 AAR2 SPOCK1 MAGT1 TBC1D9 TRIP11 COX6B1 TMEM263 PCIF1 ACSF2 LOC100520042 GYG1 FCN2 C20orf194 MDM4 MIR185 EXTL3 TCAF1 PDPR ZDHHC16 CNOT3 SETD3 NSL1
AASDH LDB1 JPT2 SP2 SYNCRIP PLXNA4 DPP9 ENOSF1 KCNC2 PHYHIPL KAZALD1 CLPX GTF2A1 ST6GALNAC2 ARFIP1 I3LM43_PIG CCNDBP1 PDZRN3 LOC100157785 ELL2 FIGN DYRK1A BCL6B LAMTOR3 KLHDC2
ENTPD6 EPHA4 SSTR5 HAMP SCAF11 COX4I1 TIPARP CEP192 ATXN3 NOP10 CCAR1 SZRD1 CRIM1 PIGN TKTL2 INO80 SEC16B FBXW11 PODXL GAL3ST1 TRAPPC2L ACVR2B POLR2G PSMC1 KMT2C
SH2B3 KCTD12 SUN2 PDIA5 NR1D2 CGREF1 FBLN1 DOCK7 TMEM141 SNX9 SNRPG CENPM PRKAR1A ADARB1 CELSR1 LMNA TUSC3 ESYT2 GNA12 ZC3H13 PEBP4 LOC100518301 MYBL1 SFT2D1 PDCD4
STX16-NPEPL1 GORASP2 CAMK2G CASC3 MIR23B SEC63 ZBTB6 POLR2M NHSL2 CDC42EP3 CDK13 USP4 MIF4GD NBN SIKE1 ECH1 RGS22 NUAK1 SFMBT2 PITPNM3 PPP4R2 OR51E2 RIT1 RANBP1 NDUFA9
MRPL49 NPEPPS CCNC RAB30 NCK2 PLSCR4 SLIT3 GINM1 PCNX4 SCARA5 DNAJB11 NTAQ1 UFL1 ARHGEF17 CEBPG AFDN XIAP CLDN1 SEC24B PIGB MBTD1 FBXW4 PARD3B CDKN2B GIGYF1
IGBP1 PGM1 ZNF326 RIC8B FZD4 MBTPS1 POPDC2 SYNGAP1 RUSC2 IGF2R MYL1 AARS1 OR6V1 PTRH1 VTN VPS26A EDRF1 AGO4 TTYH3 TNRC18 RBM7 STX18 IST1 SCARF2 MST1R
RFLNA FXR1 COA4 ZNF827 SLC50A1 PGM5 MATN2 RPS23 OR4K2 ERMAP LAMB1 LOC100622590 AGT SSR3 NR4A3 PRKCE PLD2 EP300 KHDC4 DAB1 NXN ESS2 IGFBP4 ANK2 INHBA
PPP6R2 PNRC1 KLF13 EIF1 HDDC3 GHR PGAM1 KCNMA1 CFLAR SRSF11 MARF1 KREMEN1 DLG1 TNRC6C SDK1 SGPL1 ADGRB2 STXBP6 COG4 ASAH1 KCNQ4 ACKR1 SRGN PPP2R5C SEMA6C
MIR95 FGFR2 HBS1L DPY19L3 SMG7 NAXE DES ADAMTS6 ZBTB10 MICAL2 SCFD1 SRRT TTLL1 UBE2A GFRA1 HAND2 SARAF HYI SOBP PRDM4 DAGLA GNL2 PHF12 FUCA2 AMD1
PLAGL1 AGER ADO CUTA ARL1 CNPY2 STAT2 IGSF3 SIRT5 IQSEC1 NELFE ZMYM4 SMAD3 APCDD1L KIF5B SLC25A11 CDC42BPA EIF2B5 TMEM41A TAP1 ERG PREP TNNI1 KIF21B CREBRF
ZFAND5 F1RHI4_PIG SBNO2 TEX261 ZFP92 CENPW CAPN7 PAQR9 PLA2G7 PLIN1 HP1BP3 FAM20B MAPK14 RASIP1 THAP11 VPS53 GNG10 MAP3K1 PARP8 LOC100622780 EDF1 CKB SLC1A3 WWP1 PEPD
EPHB2 PIP5K1A TIMM50 VAMP2 CRACD LZTS1 TP53BP1 RSF1 C1orf21 THBS3 SULF1 KLHL9 BACE2 LOC100525471 HDAC5 ECE1 ITGA6 LOC106504189 HSPE1 ISM1 GBA2 SACK1A AK4 CCDC93 KIAA0408
PAPOLA CDC42BPB RNASE1 AGTR1 HAS1 TMTC3 UPF3B VPS29 MTARC1 A0A5G2RBJ3_PIG ABHD13 WARS1 MAP2K4 MAP4K4 CELF2 SLC10A7 CREBZF GOLPH3L AZI2 UGGT2 CUX2 LEPROT CNOT8 TENT5C PNISR
COPS2 TIAL1 SPOP CORO2B TEX264 ILRUN PANK2 ASAP2 PPIA RALGDS REV3L SKIC2 DMPK COL16A1 KIFAP3 RSPRY1 SND1 CASD1 HAUS6 PRUNE1 IL17RA CILK1 RNF145 FAR1 LPIN1
ATAD1 HCFC1R1 CHST12 ATP5F1A KCNK17 DKC1 SORCS2 CASQ1 TPX2 SBNO1 UBL7 YIPF2 WSCD1 RAP2C RPS27 APLP1 LOC100152710 TCF7L2 ADAMTS3 NFS1 LRRC57 ATP7A MIR107 MATN4 LRIG3
DAG1 PCSK1N SEC23IP MIR181B-2 TRAPPC9 ELP2 ASAP3 PTAR1 RUVBL1 PBXIP1 GRIFIN ATP11C TIA1 MAP3K2 NPC1 SLC7A7 CNTN1 FADS6 TNKS NTAN1 ADAM22 PYGL SYNJ2 PTPRC JUP
SRSF6 NABP2 CHST2 ZBTB16 ANGPTL1 LRCH1 USP34 PSMD11 IFI30 EML5 PRTFDC1 ZCCHC7 BTAF1 EPHB3 LGI3 RPP40 RBBP6 PRXL2C PRPF39 C1QA LTBR ITGA9 WRN SLC1A5 OGFRL1
ANAPC4 ARPC1B CUL1 LYPLA1 XPOT PHIP TTC22 BAIAP2L2 EIF3J CHMP5 MOB1B ARRB2 AHCTF1 LDAH CSF2RB BACH2 CLMN TCERG1 FUCA1 ALG5 PHGDH BRICD5 RALGAPA1 ANKLE2 TRERF1
AGK SET SPNS2 RALB TAOK2 SEC22A MAML2 FRY NCSTN OMD DACT1 CDC42EP4 VPS4B UST VTI1A CCNY FBXL3 SLC71A1 TEAD4 CHD6 RECK POLR2C SPO11 DPAGT1 ARPC5
ACP2 PLS1 BDP1 SYF2 PRPF6 GHRHR MADD PSPC1 DNMT3B UBE2Z VPS36 SDC3 SDF2 THRB PLEKHM3 DEK KYAT3 TLK1 VMP1 GTF3C4 PHEX PLCE1 ZRANB2 BPNT2 HDAC9
CYLD CAPRIN2 GTPBP2 QTMAN ANKRD27 RAB11FIP2 DCAF6 DGUOK CSRP2 TWSG1 GPS2 RPP21 WNK2 NAA25 SMOC1 PRKD3 TBC1D5 GPATCH2L BTBD19 TGFB3 DYNLL1 GRAMD1A CNOT11 DDHD1 AKAP17B
SNORC CTSV CLK2 VSIG10 ECI2 ETV6 DUSP3 SSBP4 TTLL3 RAPGEF2 DR1 AREL1 SUPT4H1 UBE4A MSH4 ZCCHC24 ATP6V1E1 GNAI1 BTRC MMP23 STAT5B SGMS1 HRH4 RNF103 CC2D2A
PLA2G2C WDR19 RAPGEF1 EIF2AK3 CTRB2 TTPAL MXD4 NPPC ATP2C1 ZDHHC3 SLCO3A1 TLCD3A TLR8 NAP1L1 PAX2 LOC100152940 ND6 MICU1 HCN3 USP22 ZBTB7A LAMP1 NUP205 GLIPR2 POLR3A
STK36 ATXN7 CSNK1G2 SMYD2 SPRY1 TMEM33 PCBD1 MPHOSPH9 RCOR1 AGA DPEP1 A0A5G2QBT0_PIG UBXN1 BCAS4 VDAC3 HYCC1 ADAM9 ABI1 GUCD1 ILDR1 ABHD12 CBX5 IQCE FCHSD2 NDUFV2
COBLL1 NPTN TMEM87A ALDH18A1 UROS TXNDC12 PAN2 GRIPAP1 ANKRD44 CNOT6L TRA2A TMEM131 ZFYVE9 CLASP2 UBE2D4 CCPG1 ZBP1 LOC100738642 NDUFS2 NFKBIA NUDCD1 IL1R1 PDCD5 FNDC3A PTPRA
RMND5A MAPK8 C7orf25 HBB TVP23C DCT CIAO1 CLCN3 ADAMTS5 GPR153 SUCLG1 SHQ1 FUNDC2 DGKQ USP38 TEAD3 F8A1 EP400 SCAF8 BCKDK NIFK MOSPD3 PIGP PRKCH PTGES
FGD3 RPS6KC1 EMX2 CABLES1 PDK1 PLPP7 BCLAF1 PINX1 UBE3C UNK SHISA5 RASAL2 TSPAN7 SHANK1 PFKFB3 RNPS1 ERLEC1 ASH1L ARHGEF12 SESN3 MAPKBP1 HIGD2A HSP90AA1 ZNF185 ADAM19
DBNDD2 PLXDC1 CRISPLD1 NAPG CDK9 IKZF2 SLC43A2 IFT43 PPM1B USP30 BYSL MLLT3 LIPA EEF2K NUP214 ANP32A CHMP2A FIS1 BNC2 SIX2 H2AC12 TCF25 GSK3A PARG ABCF3
COG7 LOC100511937 LOC100518170 DIXDC1 F1SCQ0_PIG IGSF10 ACTC1 MAP7D1 RGPD4 SLC16A5 HACD3 RPS6KB1 SKP2 MIR192 RPUSD1 ZZZ3 RAB8B PIK3R5 ELOVL1 PTPN4 PPT1 BNIP2 I3LBH4_PIG MED14 MGMT
LRRFIP1 RPS2 PDZD8 PEX1 TPR RIF1 DGCR2 ATP9B ZEB2 PARP3 TNS3 MYOZ2 ATAD2B RPS8 PRR14L NCKAP5L CTDSPL RPRD1B RPS6KA3 CNOT7 DUSP10 GMPPA LRPAP1 LARP4 ATOSA
AK2 TRRAP FEN1 CDON SLC39A1 A0A5G2QCF0_PIG TGFB2 ANKRD13A CDK2AP1 LOC100623255 GOLGA2 DNASE1L1 NUP50 GALNS ARHGAP17 CCNH LAMA3 FARP1 LOC100154182 ANKIB1 SYBU SMARCA2 RNF139 OPHN1 ASB1
LAMTOR5 SNAP23 CREG1 NHERF2 RELCH VPS39 PRKAB2 FAM13A RFC2 KIZ LMO7 SSBP1 NDST2 RFX1 AFF4 NKRF ALX1 ERLIN2 FCN1 CSRNP3 MAP1A TIPE3 ZMYND11 WDR70 ADGRA3
HPS3 XRN1 WTAP PIK3C2B ADAMTSL4 OSBPL1A NRBP1 NTM SFXN4 RAB15 PTTG1IP ARHGAP5 SCAPER SCMH1 SOS1 MBP GALNT11 CREB5 GLYR1 ASPN HUS1 XK EPHX1 SCAI ZMYM3
MCM2 PRDX4 ECE2 RYR2 FCF1 UQCRC2 CHD2 STX2 SRSF10 PRR30 KIF16B TTC33 P4HA3 DECR1 STAG1 KDM5A GCN1 IARS2 ATP5MC3 PGAP1 LOC100154128 SIK3 KCNJ8 RFLNB UTP23
CCT2 FAM180A RBBP7 SGK1 LPAR4 ARHGEF26 KATNAL1 DLGAP4 F1RW79_PIG KCNE5 DHX15 GLUD1 ID2 NFKBIZ BCAT1 ARF5 ADGRG1 CHURC1 ZNF706 EFEMP1 SRSF3 GADD45B MYL9 PIGO MON2
LOC100515534 CBL ARGLU1 TBL2 NDUFA12 TBC1D23 PPIG PPIF ZBTB47 CSF3R ZDHHC6 POGZ ACVR2A SEC23B ZFP14 DERL1 EPHA2 NDEL1 NEDD1 ANKRD52 AHCYL1 IKZF5 GPATCH2 VAMP7 OAT
SUSD6 SUZ12 BRD3 FAR2 TSPAN14 ANXA1 PDCD11 MEOX1 TMX3 PKD2 SLC39A9 CAMKK2 PRKAA1 EPS15 AP5Z1 PTBP2 PLEKHA3 MCFD2 ZFYVE1 SUDS3 CTPS2 RBM10 GOPC RBPJ RALBP1
MRPS21 PIGC LINGO1 TNFAIP3 TGFBRAP1 ATP6V0C BABAM2 MORC2 TM7SF3 UBALD2 UTP4 ARNT RPL27A SAP130 DIAPH2 MRTFB TOMM22 HIP1R CLEC14A VTA1 CLNS1A SYNE1 MEX3A RCN2 TMEM181
ASB13 TRMT112 VWF SOD1 LGALS9 ERBB4 MINDY1 TAGLN BUD13 SAP18 F1RJS7_PIG

Genes annotated directly: confidence 2, Array (758):
A0A286ZUD7_PIG A0A287B6B5_PIG A0A5G2QKX6_PIG ABCC9 ABHD16A ABLIM1 ACKR3 ACTA2 ACTG1 ACTN4 ACTR1A ACTR1B ACTR2 ADAM12 ADAMTS2 ADAMTSL3 ADD3 ADGRA2 ADGRE5 ADGRG2 ADNP AEBP1 AFF2 AGPAT1 AHNAK
AIDA AIMP1 AK5 AKAP13 AKR1A1 ALDH1L2 ALG10 ALG11 AMOTL1 ANG ANGPTL2 ANGPTL7 ANKRD17 ANKRD50 ANKRD9 ANOS1-2 ANTXR2 ANXA11 ANXA5 ANXA6 AP3M1 APBB2 APLP2 ARCN1 ARF1
ARFGAP3 ARHGEF9 ARID2 ARL6IP5 ARL6IP6 ARPC2 ARRDC4 ARVCF ASCC2 ASCC3 ATAT1 ATF4 ATF6B ATP11B ATP1A1 ATP5F1B ATP5IF1 ATP5MC1 ATP5MC2 ATP6V0E1 ATXN1 ATXN2 AUTS2 B2M B4GALT1
BAG3 BAZ2B BCL7C BGN BHLHE40 BHLHE41 BICC1 BIRC6 BMPR2 BNIP3 BNIP3L BRAF BRD2 BSG BZW1 C1QB C1QTNF1 C1QTNF2 C1QTNF3 C1QTNF6 C5orf51 CALD1 CALM1 CALU CAPN2
CAPZB CASK CASTOR1 CAVIN3 CBFA2T2 CBX3 CCDC186 CCDC25 CCDC80 CCN1 CCN3 CCND2 CCNI CCNT2 CCSER2 CD109 CD164 CD47 CD9 CDC42 CDC45 CDH13 CDIPT CDK4 CDKL5
CFH CHMP4A CHP1 CHPF2 CHRDL1 CHST10 CIART CLDND1 CLINT1 CLSTN1 CMPK1 CNGB1 CNN3 COL11A1 COL11A2 COL12A1 COL14A1 COL2A1 COL3A1 COL5A1 COL5A2 COPA COPG1 COPZ1 COX6A1
CPXM1 CPXM2 CRISPLD2 CSDE1 CSNK2A1 CST3 CSTB CSTF2T CTNNB1 CTSB CTSH CXCL12 CYBRD1 CYGB CYRIA DAAM2 DAB2 DAD1 DAZAP2 DCAF7 DCTD DCTN4 DDIT3 DDOST DDR2
DDX17 DDX6 DEGS1 DIP2C DISP1 DKK2 DLG5 DNAJC3 DPM1 DPP7 DPYSL2 DTNB DUSP1 DYNLRB1 EBF1 EBF3 ECM1 EEF1B2 EGFR EIF2A EIF3H EIF3K EIF3L EIF4A1 EIF4E3
EIF4EBP2 EIF4G1 EIF4G3 EIF4H EIF5 EIF5A EIF6 ELN ELOVL5 EMP2 EMP3 ENPP1 EPB41L2 EPRS1 ERCC3 ERP44 ESD EWSR1 EXOC1 EXOC2 EXOC4 EXOSC7 EYA1 EYA2 F1STV2_PIG
FAM102A FAM114A1 FAM171A1 FAM3C FBXL20 FBXO21 FCGRT FEM1B FERMT2 FHIP2A FHL1 FHOD3 FKBP10 FLOT1 FLRT3 FNDC1 FNDC3B FOLR2 FOXK2 FOXN3 FOXO1 FOXO3 FRMD6 FRS2 FRYL
FTL FUBP1 FYCO1 FYN G3BP1 GAB1 GABARAP GABBR1 GALNT10 GANAB GASK1A GBA1 GDI2 GET4 GFPT1 GGN GLB1L GLG1 GLT8D1 GLT8D2 GLTP GLUL GNA13 GNAI2 GOLIM4
GOSR1 GOSR2 GOT2 GPAT4 GPCPD1 GPER1 GPI GPX7 GRIA3 GRN GSC2 GSK3B GTF2A2 H1-3 H3-3A HACD2 HECTD2 HIF1A HIP1 HIPK1 HLA-DRA HMGN4 HNRNPA1 HNRNPF HNRNPK
HNRNPL HNRNPUL1 HOOK3 HSD17B8 HSF4 HSP90AB1 HSP90B1 HSPA5 HSPA8 HSPB6 HSPG2 HUWE1 I3LKY7_PIG ICA1L IDH2 IDS IFRD1 IGF1 IGFBP7 IL6ST INO80D IQGAP1 ITGBL1 ITM2B ITM2C
JAZF1 JCAD JMJD1C KANK4 KARS1 KDELR3 KIDINS220 KIRREL1 KLF12 KLHDC3 KMT2A KMT2E KRTCAP2 LAMC1 LAPTM4A LARP1 LDHB LENG8 LGALS8 LGALSL LGI1 LGMN LHX8 LIMA1 LIMCH1
LIX1L LMAN1 LOC100153468 LOC100154071 LOC100158121-2 LOC100513889 LOC100514909 LOC100515554 LOC100517166 LOC100519675 LOC100621389-5 LOC100624648 LOC100624650 LOC100737768 LOC100739719 LOC102164863 LOC102165761 LOC110257935 LOX LOXL2 LPAR1 LPCAT3 LRP6 LRRC28 LRRN4
LSMEM2 LTBP1 LY6G5B MAB21L3 MACF1 MAGED1 MAOA MAP1B MAPK1 MAPK1IP1L MAPRE2 MAX MBNL1 MBNL2 MDH1 MDH2 MEAF6 MED13 MED13L MEF2A MEF2D MEOX2 MET MFAP5 MGA
MGP MICU2 MID1 MIR214 MIR574 MKLN1 MLEC MLF2 MMADHC MMP16 MMP2 MORF4L1 MORF4L2 MPZL1 MRC2 MRPL17 MSN MTCL2 MTSS1 MYADM MYH11 MYL12A MYO1D MYO1E MYOF
NACA NAV1 NCOA1 NCOA6 ND4L NDUFV3 NELFCD NEO1 NF1 NFE2L1 NFE2L2 NFIB NIBAN1 NICN1 NID1 NID2 NISCH NKTR NOP58 NOTCH2 NR1D1 NRAS NRP1 NSD3 NTRK2
NUCKS1 NUDT3 NUFIP2 NXF1 OAF OBSL1 ODF2 OGA OGN OLA1 OR13G1 OTOR OTUD5 PABPC1 PABPN1 PAK2 PARVA PBX2 PCBP1 PCBP2 PCDH9 PCK1 PCMTD1 PDCD6IP PDE4D
PDE8A PDGFD PDGFRA PDGFRL PDIA3 PFN2 PGK1 PGRMC2 PHF20L1 PHKA2 PHYH PI16 PI4KA PICALM PIEZO2 PIK3C2A PIK3C3 PIK3R1 PKIG PKM PLAC9 PLBD2 PLCB4 PLD3 PLOD1
PLOD3 PLP2 PLPP1 PLPP3 PLS3 PLXNA1 PNRC2 POLR2F POPDC1 POSTN PPIB PPIE PPP1CB PPP1CC PPP1R12A PPP1R2 PPP2R1A PPP3CA PPP3CB PPP4R3B PPT2 PRDM2 PRDX1 PRELP PRKAR2A
PRPF8 PRRC2A PRRC2C PRRX1 PRRX2 PSAP PSENEN PSMB4 PSMB6 PSME1 PTEN PTGFRN PTGIS PTMA PTP4A1 PTPN13 PTPN14 PTPRS PXDC1 PXK QKI R3HDM2 RAB10 RAB5A RAB7A
RACK1 RAD23B RALGAPB RAPH1 RB1CC1 RBM39 RBMX RDX REEP3 RGS16 RGS5 RHBDD2 RHOJ RNF10 RNF144A RNF150 RNF19A RNF4 RORA RPL10A RPL12 RPL19 RPL34 RPL36AL RPL5
RPL6 RPL8 RPN1 RPRD2 RPS12 RPS24 RPS4X RPS5 RPS6 RPS9 RPSA RRAGA RRBP1 RTN3 RYK S100A11 S100A6 SAR1A SAT1 SCAMP2 SCAMP3 SCARB2 SCD5 SDC2 SDCBP
SDHA SDHB SEC23A SEC24D SEC31A SEC62 SEL1L SELENOF SELENOM SELENOP SEMA3B SEMA3C SEMA3D SERP1 SERPINH1 SETBP1 SETD7 SF3B1 SF3B3 SFRP2 SH3PXD2A SLA-2 SLA-6 SLA-DMA SLA-DQA
SLA-DRB1 SLAIN2 SLC22A17 SLC29A1 SLC2A3 SLC30A9 SLC31A1 SLC39A7 SLC3A2 SLC40A1 SLC44A1 SLC6A8 SLIT2 SLK SMAD4 SMARCA5 SNX7 SON SPARCL1 SPATS2L SREBF2 SRI SRPX SRRM2 ssc-miR-150
ssc-miR-181d-5p ssc-miR-202-5p ssc-miR-499-5p ST3GAL3 STAT3 STAU2 STT3A STX5 SULF2 SUMO2 SURF4 SYNE4 SYNJ2BP TAB2 TACC1 TAOK1 TBCD TBL1XR1 TBX15 TCF4 TEAD1 TENM1 TENT5A TET1 TET2
TFG TGFBR2 TGFBR3 THBS2 THRA THRAP3 THY1 TIMP1 TIMP3 TJP1 TLR3 TM9SF3 TM9SF4 TMBIM6 TMED10 TMED2 TMEM184B TMEM45A TMEM47 TMEM59 TMEM9B TMSB10 TMSB4X TNC TNFRSF1B
TNMD TNRC6A TPCN1 TPST1 TRAM1 TRAM2 TRIOBP TRIP12 TRPC1 TRPC4AP TSC22D1 TSC22D3 TSPAN3 TTC13 TUBA4A TUBB TUT4 TXNDC5 TXNIP UBA1 UBA3 UBAP2 UBAP2L UBB UBE2J1
UBE2L3 UBN2 UBR4 USP24 USP7 USP9X UTRN VAPB VCL VCP VEZF1 VGLL3 VKORC1 VSIG4 WASHC5 WIPF1 WSB1 YBX3 YEATS2 YIPF3 YWHAQ YWHAZ ZAR1 ZBTB17 ZBTB20
ZBTB7C ZFHX3 ZFHX4 ZFP36L1 ZFP36L2 ZNF462 ZNF521 ZNF652

Genes annotated directly: confidence 3, Array (61):
- COX2 (cytochrome c oxidase subunit II)
- ND1 (NADH dehydrogenase subunit 1)
- SRPRA (SRP receptor subunit alpha)
- ATP8 (ATP synthase F0 subunit 8)
- HTRA1 (HtrA serine peptidase 1)
- EEF1A1 (eukaryotic translation elongation factor 1 alpha 1)
- COPZ2 (COPI coat complex subunit zeta 2)
- GNAS (GNAS complex locus)
- SPARC (secreted protein acidic and cysteine rich)
- LAMP2 (lysosomal associated membrane protein 2)
- APP (amyloid beta precursor protein)
- YWHAB (tyrosine 3-monooxygenase/tryptophan 5-monooxygenase activation protein beta)
- ABI3BP (ABI family member 3 binding protein)
- JOSD1 (Josephin domain containing 1)
- PCOLCE (procollagen C-endopeptidase enhancer)
- FN1 (fibronectin 1)
- DDX39B (DExD-box helicase 39B)
- ssc-miR-10a-5p
- ANXA2 (annexin A2)
- JAK1 (Janus kinase 1)
- FBN1 (fibrillin 1)
- IGFBP5 (insulin like growth factor binding protein 5)
- COX3 (cytochrome c oxidase subunit III)
- CAV1 (caveolin 1)
- SSR2 (signal sequence receptor subunit 2)
- FMOD (fibromodulin)
- ATG4A (autophagy related 4A cysteine peptidase)
- GJA1 (gap junction protein alpha 1)
- MIR328 (microRNA mir-328)
- P4HA1 (prolyl 4-hydroxylase subunit alpha 1)
- TIMP2 (TIMP metallopeptidase inhibitor 2)
- RPS3 (ribosomal protein S3)
- IGF2 (insulin like growth factor 2)
- LUM (lumican)
- NFAT5 (nuclear factor of activated T cells 5)
- COL6A2 (collagen type VI alpha 2 chain)
- RPL4 (ribosomal protein L4)
- MUC13 (mucin 13, cell surface associated)
- BAG6 (BAG cochaperone 6)
- ACTB (actin beta)
- GAPDH (glyceraldehyde-3-phosphate dehydrogenase)
- ND5 (NADH dehydrogenase subunit 5)
- CCN2 (cellular communication network factor 2)
- FKBP1A (FKBP prolyl isomerase 1A)
- ND4 (NADH dehydrogenase subunit 4)
- CYTB (cytochrome b)
- COX1 (cytochrome c oxidase subunit I)
- COL6A1 (collagen type VI alpha 1 chain)
- VIM (vimentin)
- ATP6 (ATP synthase F0 subunit 6)
- CFL1 (cofilin 1)
- THBS1 (thrombospondin 1)
- ND3 (NADH dehydrogenase subunit 3)
- COL6A3 (collagen type VI alpha 3 chain)
- COL1A2 (collagen type I alpha 2 chain)
- ITGA2 (integrin subunit alpha 2)
- KERA (keratocan)
- ND2 (NADH dehydrogenase subunit 2)
- SERPINF1 (serpin family F member 1)
- ANTXR1 (ANTXR cell adhesion molecule 1)
- DCN (decorin)
